# EGF-domain serine xylosyltransferase activity

Organism: Homo sapiens
Source: Gene Ontology annotations
Aspect: molecular function
Evidence codes: EXP inferred from experiment; IEA electronic annotation

Catalyses the reaction: UDP-alpha-D-xylose + [protein with EGF-like domain]-L-serine = UDP + [protein with EGF-like domain]-3-O-(beta-D-xylosyl)-L-serine.

Genes annotated directly (3):
- POGLUT2 (protein O-glucosyltransferase 2): enables, EXP PMID:30127001; IEA
- POGLUT1 (protein O-glucosyltransferase 1): enables, EXP PMID:21081508; EXP PMID:28775322; IEA
- POGLUT3 (protein O-glucosyltransferase 3): enables, EXP PMID:30127001; IEA

Identifier: GO:0140562
Parent terms: is a UDP-xylosyltransferase activity
